Disease: Noonan syndrome with multiple lentigines 3
Species: Homo sapiens
Database: Rat Genome Database disease ontology annotations
Description: A Noonan syndrome with multiple lentigines that has material basis in heterozygous mutation in the BRAF gene on chromosome 7q34.
Identifier: DOID:0080550
Synonyms: LEOPARD syndrome 3; LPRD3
Parent terms: is a Noonan syndrome with multiple lentigines
Evidence codes: IAGP association of genotype and phenotype

Genes annotated directly (1):
- BRAF (B-Raf proto-oncogene, serine/threonine kinase): IAGP from ClinVar; IAGP from OMIM; IAGP from ClinVar PMID:11313766; 9 more
